Set: Jeune Thoracic Dystrophy
Species: Homo sapiens
Database: Enrichr library GeDiPNet 2023
Set type: genes associated with a disease
Resource: http://gedipnet.bicnirrh.res.in/

Genes (22):
- CEP120 (centrosomal protein 120)
- CFAP410 (cilia and flagella associated protein 410)
- DYNC2H1 (dynein cytoplasmic 2 heavy chain 1)
- DYNC2I1 (dynein 2 intermediate chain 1)
- DYNC2I2 (dynein 2 intermediate chain 2)
- DYNC2LI1 (dynein cytoplasmic 2 light intermediate chain 1)
- EVC2 (EvC ciliary complex subunit 2)
- FLVCR1 (FLVCR choline and heme transporter 1)
- IFT140 (intraflagellar transport 140)
- IFT172 (intraflagellar transport 172)
- IFT54 (intraflagellar transport 54)
- IFT80 (intraflagellar transport 80)
- IFT81 (intraflagellar transport 81)
- KIAA0586 (KIAA0586)
- KIAA0753 (KIAA0753)
- LBR (lamin B receptor)
- RNF111 (ring finger protein 111)
- SLTM (SAFB like transcription modulator)
- TTC21B (tetratricopeptide repeat domain 21B)
- TTC21B-AS1 (TTC21B antisense RNA 1)
- WDR19 (WD repeat domain 19)
- WDR35 (WD repeat domain 35)
